GO term: promoter-enhancer loop anchoring activity
Species: Drosophila melanogaster
Database: Gene Ontology annotations
Description: Bridging together two cis-regulatory elements, colloquially referred to as promoters and/or enhancers, holding two loop anchors together to maintain a chromatin loop.
Identifier: GO:0140585
Synonyms: enhancer-promoter loop anchoring activity
Parent terms: is a chromatin loop anchoring activity
Aspect: molecular function
Evidence codes: IMP mutant phenotype

Genes annotated directly (3):
- CG11504 (uncharacterized protein): enables, IMP PMID:40499548
- Nup98-96 (Nucleoporin 98-96kD): enables, IMP PMID:28366641
- Trl (Trithorax-like): enables, IMP PMID:40499548
